# protein localization to ciliary transition zone (GO:1904491)

Organism: Caenorhabditis elegans
Source: WormEnrichr library GO Biological Process 2018
Set type: genes annotated to a Gene Ontology biological process

Genes (9):
- ccep-290 (uncharacterized protein)
- grdn-1 (Girdin homolog)
- mks-2 (MecKel-Gruber Syndrome (MKS) homolog)
- mks-5 (Protein fantom)
- mks-6 (C2 domain-containing protein)
- mksr-1 (B9 domain-containing protein 1)
- mksr-2 (B9 domain-containing protein 2)
- nphp-4 (uncharacterized protein)
- tmem-107 (Transmembrane protein 107)
